# ZNF821 (zinc finger protein 821)

Organism: Homo sapiens
Source: ChEA3 tissue library, pancreas
Content: genes co-expressed with the factor in samples of this tissue

Co-expressed genes (300):
IGSF22 DHRS7 AC241585.1 ANKRD65 AC245100.1 ATP6V0B GDAP1L1 CRADD FBXL15 KLHDC9 TMEM59 ISCU KLHDC2 MEAF6 ARL6IP4 PEBP1 SERGEF ECHDC3 NENF RP11-763B22.3 PMF1 BORCS7 TERF2IP TMEM61 SYT5
PARD6A EAPP FXYD6-FXYD2 BEND5 TM2D3 GLUD1P3 FFAR4 C1orf122 LMO1 SVIP IFI27L2 FAM131C NR0B2 CALY JTB FKBP2 REM2 ZNHIT2 GOLT1A HAGH LRPAP1 TSTD1 CIART SCGB2A1 ELAVL4
FXYD2 COX14 NUDT16L1 C11orf71 NPM2 C15orf61 COMMD9 WDR25 DPM3 DNALI1 CRYL1 SNRPN IMMP1L SERP2 SPAG7 BEX4 N4BP2L1 DUSP26 SELENOH PDCD6IPP2 GABARAP CGRRF1 SFTPD SAT2 BLOC1S2
C12orf57 NDUFB8 NSMCE3 CD63 TMEM9 CHST8 C16orf86 SYF2 RPL21P122 RP11-89K11.1 MED19 OXCT2 ATP6V0E2 CYB5D2 ANTKMT SVBP DEXI CNPY2 COQ10A PKIB BOLA1 C11orf58 CH17-472G23.2 B3GNT8 RIC3
ATP6V1G1 BSCL2 RAB26 SPESP1 GABARAPL2 TMEM219 TSSC4 CCDC181 RBM11 TATDN3 ETNK2 NANOGNB PKIG SAP18 ASCL2 SMIM10L1 MSRB2 SNCB DDIT3 EID1 DDX25 SMCO4 ZP1 SAMD11 ARL2
NDN PIN1 KBTBD3 MT1F CALCB ALG5 RNASEK MDP1 RP11-2J18.1 FAM177A1 BEX2 C18orf32 CD14 EMC7 SSR4 SRSF8 ATP5IF1 DHRS12 OAZ2 CIRBP CTXN2 QPCT SDHAF2 NGRN INS-IGF2
RP11-707M1.7 DNAJC12 DERL2 PTS PEMT PPP1R36 COX6A1 FAM174A EIF1B BEX1 C10orf95 C1orf210 FANCF COX4I1 ABHD14A COMTD1 C2orf80 PRRT3 NLRP1 RBP4 ID4 CNRIP1 SERF2 DIABLO MRPL57
P4HTM SMIM22 PMVK PEX16 SCAND1 YIF1A PIP4P1 TMEM208 RP11-231P20.2 PRDX5 GPX7 ZCCHC18 SNRNP35 TZMP1 TRAPPC4 DORIP1 TMBIM4 VKORC1 TCEAL3 FAAP20 NRL ANAPC16 NDUFC2 H2AJ KLF2P2
LYSMD2 RPS27L SPRYD7 TRAPPC3 RHBDD2 CADM1 MAP1LC3A SLC36A4 RP4-800M22.1 CD99 RPL7AP60 RP11-111F5.5 SURF2 FBXL9P RXYLT1 TBCC NAA38 COX17 ARG2 PIGH DUSP23 RPS27P25 CDNF SDR16C6P C2orf15
NTPCR CCDC12 MRLN HPCA TMED3 RP11-465B22.3 TMEM53 BTG3 GUK1 CFAP95 SIL1 ARF5 SYCE1L ERP29 HSD11B1L CCDC28B UBE2Q2P16 P2RX2 STBD1 RIIAD1 AC009014.3 RP11-106D4.3 DACH2 SCN1B ETFRF1
B3GAT3 SLC25A4 MTCL3 IMP3 HDDC3 KNDC1 TPPP3 THYN1 RPAIN CNMD CAMK2B NR0B1 GLUD1P2 ZFAND2B LSM10 LINC00674 LDOC1 CISD1 GJD4 PPP1R1A ARIH2OS NIM1K SELENOK AKR7A2 CFC1
RPS23P6 USP2 GABPB1 COX8A ZNF580 TSPAN2 PCSK1N AC241377.1 MTHFS BLOC1S1 SDHAF1 RP11-864I4.1 CCDC92B MYL11 UCHL1 ARL3 THAP7 TMEM37 RP1-217P22.2 TERB2 ATP6V0D1 RAB24 SPATA7 HSD17B14 ROM1
